Organism: Drosophila melanogaster
Source: FlyEnrichr library GO Biological Process GeneRIF
Set type: genes linked to the term through PubMed papers that mention both

Genes (17):
- 192347
- achi (achintya)
- Acp36DE (Accessory gland protein 36DE)
- Acp62F (Accessory gland protein 62F)
- asl (asterless)
- asun (asunder)
- bam (bag of marbles)
- Cds (CDP-diacylglycerol synthase)
- cnn (centrosomin)
- gammaTub23C (gamma-Tubulin at 23C)
- Plp (Pericentrin-like protein)
- polo (polo)
- SAK (Sak kinase)
- Sas-4 (Spindle assembly abnormal 4)
- spd-2 (spindle defective 2)
- Taf1 (TBP-associated factor 1)
- vis (vismay)

Set: sperm entry (GO:0035037)
